# Cyst of the ductus choledochus

Organism: Homo sapiens
Source: Human Phenotype Ontology gene annotations

Genes with this phenotype in their diseases (3):
- MED12 (mediator complex subunit 12): Hardikar syndrome (ORPHA:1415, frequent)
- SUPT16H (SPT16 homolog, facilitates chromatin remodeling subunit): neurodevelopmental disorder with dysmorphic facies and thin corpus callosum (OMIM:619480, 1/5)
- USP9X (ubiquitin specific peptidase 9 X-linked): X-linked female restricted facial dysmorphism-short stature-choanal atresia-intellectual disability (ORPHA:480880, occasional)

Identifier: HP:0100890
Synonyms: Choledochal cyst
Parent terms: is a Abnormal ductus choledochus morphology
